# mitochondrial trifunctional protein deficiency 2

Organism: Rattus norvegicus
Source: Alliance of Genome Resources disease annotations
Evidence codes: IEA electronic annotation

A mitochondrial trifunctional protein deficiency that has material basis in homozygous or compound heterozygous mutation in the HADHB gene the beta subunit of the mitochondrial trifunctional protein, on chromosome 2p23.3.

Associated genes (1):
- Hadhb (hydroxyacyl-CoA dehydrogenase trifunctional multienzyme complex subunit beta): implicated via orthology, IEA based on HADHB (Hsa)

Identifier: DOID:0060999
Synonyms: MTPD2; trifunctional protein deficiency, type 2
Parent terms: is a mitochondrial trifunctional protein deficiency
